GO term: nucleoside transport
Species: Caenorhabditis elegans
Database: Gene Ontology annotations
Description: The directed movement of a nucleoside, a nucleobase linked to either beta-D-ribofuranose (ribonucleoside) or 2-deoxy-beta-D-ribofuranose, (a deoxyribonucleotide), into, out of or within a cell, or between cells, by means of some agent such as a transporter or pore.
Identifier: GO:0015858
Parent terms: is a nucleobase-containing compound transport; is a carbohydrate derivative transport
Child terms with annotated genes: nucleoside transmembrane transport (9)
Aspect: biological process
Evidence codes: IEA electronic annotation

Genes annotated directly: involved in, IEA (7):
- ent-1 (Equilibrative nucleoside transporter 3)
- ent-2 (Equilibrative nucleoside transporter 3)
- ent-3 (Equilibrative Nucleoside Transporter)
- ent-4 (Equilibrative nucleoside transporter 1)
- ent-5 (Equilibrative nucleoside transporter 1)
- ent-6 (Equilibrative nucleoside transporter 1;Equilibrative nucleoside transporter 3)
- ent-7 (Equilibrative Nucleoside Transporter (ENT) Family)

Further genes annotated to more specific terms (2):
- slc-28.2 (Sodium/nucleoside cotransporter)
- slc-28.1 (Concentrative nucleoside transporter C-terminal domain-containing protein;Sodium/nucleoside cotransporter)
